# congenital myopathy 20

Organism: Caenorhabditis elegans
Source: Alliance of Genome Resources disease annotations
Evidence codes: IEA electronic annotation

A congenital myopathy that has material basis in homozygous or compound heterozygous mutation in the RYR3 gene on chromosome 15q13 and that shows wide phenotypic variability. Some patients present in early childhood with proximal muscle weakness affecting the lower and upper limbs resulting in difficulties running and climbing, whereas others present soon after birth with congenital limb or distal contractures.

Associated genes (1):
- unc-68 (Ryanodine receptor): implicated via orthology, IEA based on RYR3 (Hsa)

Identifier: DOID:0081352
Synonyms: CMYO20; CMYP20
Parent terms: is a autosomal recessive disease; is a congenital myopathy
